Organism: Homo sapiens
Source: Gene Ontology annotations
Aspect: biological process
Evidence codes: IEA electronic annotation; IEP expression pattern; ISS sequence or structural similarity

Genes annotated directly (6):
- ATF2 (activating transcription factor 2): involved in, IEA
- ATIC (5-aminoimidazole-4-carboxamide ribonucleotide formyltransferase/IMP cyclohydrolase): involved in, IEA
- GART (phosphoribosylglycinamide formyltransferase, phosphoribosylglycinamide synthetase, phosphoribosylaminoimidazole synthetase): involved in, IEA
- NLGN4X (neuroligin 4 X-linked): involved in, ISS PMID:18227507
- PHOX2B (paired like homeobox 2B): involved in, IEP PMID:12640453
- SCN5A (sodium voltage-gated channel alpha subunit 5): involved in, ISS

GO term: brainstem development
The progression of the brainstem from its formation to the mature structure. The brainstem is the part of the brain that connects the brain with the spinal cord.
Identifier: GO:0003360
Parent terms: is a animal gross anatomical part developmental process
